Organism: Homo sapiens
Source: ChEA3 tissue library, pancreas
Content: genes co-expressed with the factor in samples of this tissue

Co-expressed genes (300):
GMEB2, ZNF282, E2F4, SMPD4, ZNF777, ZNF783, NOC4L, HSF1, ZNF574, TMEM161A, SETD1A, RP11-274B21.4, TRMT61A, VAC14, PPAN-P2RY11, CRTC2, XRCC3, BCL9L, DPP9, PPRC1, TMCO6, C11orf68, NDOR1, CLCN7, USP21,
ZNF598, TUT1, CHERP, NCLN, ZNF696, LRRC14, AC112497.1, SLC25A28, SNX8, MTG2, C15orf62, SAMD10, EDC4, CHMP1A, SART1, CNPPD1, RHBDF1, SGSH, PRPF6, PARP3, REXO1, TRAF2, RPUSD1, BOP1, MEN1,
BORCS8-MEF2B, NELFB, MEPCE, SLC52A2, MGAT4B, TFE3, ARHGAP39, RNF31, TPD52L2, MED26, SYVN1, CTU2, ZNF335, FPGS, UCKL1, ZNF628, ABHD17AP1, RPS6KA4, ITGA3, IQGAP3, MARVELD1, KRT8P12, ZNF142, HGH1, ZNF408,
CLCF1, ADRM1, CCNO, ZGPAT, SCAF1, SLC2A4RG, SRRT, TPRA1, ZNF865, ABHD16B, GET4, DTX2, SNAPC4, ACTMAP, ADAMTSL5, FRS3, WDR24, TMUB2, CLN6, DDX39A, ZNF341, CPSF1, PCIF1, SF3B4, ACTG1P3,
RELA, FOXRED1, RIPOR1, BOK, RCE1, GS1-124K5.12, GJB3, SCRIB, ATG2A, ZNF668, TBL3, PXN, ATG9A, PRR22, HGS, WDR81, ZNF707, ARAF, TAF6, STRN4, SF1, ZMYND19, PYCR3, STK11IP, NRBP2,
TONSL, MSTO2P, ANAPC2, INPP5E, C19orf47, DUS3L, CDAN1, PIAS3, SSH3, FBXL6, PGAP2, ABCB8, SLC19A1, TBC1D10B, NELFA, SF3A2, ELL, SLC9A8, SMYD5, DHX38, UNKL, ATAD3A, ADAM15, FANCA, RBM42,
NSUN5, ZNF517, DPH7, FBRS, NLRX1, TRMT2A, DAGLB, RUSC2, MED15, SPNS1, SACK1H, ATXN2L, POLRMT, TJAP1, ZFP41, CEP170B, NECAB3, NCAPH2, SIRT6, POLD1, DDX51, DDX56, SCAMP4, SETD1B, CDC42EP2,
GPR137, ATP13A2, ACTBP7, SDHAP2, NDUFV1, RIN1, NAT9, SLC4A2, NUP85, RAB40C, GPAA1, PEX14, PLXNB2, UPK3BP1, AGAP3, MED24, WIZ, SIRT7, DELE1, CIZ1, CAPN15, TMEM222, SH3GL1, EPHA2, ANKS6,
DUS1L, INTS1, PKN1, GLB1L2, AXIN1, XAB2, ZNF653, PEAR1, CUEDC1, PKD1P6, ADGRE5, ZSWIM9, EHD1, PTPN23, CRAMP1, E4F1, IFRD2, ZNF784, TOR2A, PACS1, SHC1, PKD1P1, RELL2, CAPNS1, TTC31,
SLC39A13, DCAF15, ZFTRAF1, KLF16, ORAI1, PRMT7, TRAF7, BRAT1, FLYWCH1, ZDHHC8, KPTN, MAP1S, TRIP6, ZBTB45, LRFN4, PIEZO1, RFNG, ZYX, SLC75A1, KLHL17, RP13-104F24.1, DTX2P1, DHX34, THOC6, TAF6L,
ZBTB45P1, DDX54, ARHGAP27, PROSER2, FIZ1, SAMD1, DVL1, HDAC7, TSPAN17, MAP3K11, CTB-75G16.1, DYNC2I2, LIPE, GTF3C2, WDR5, YDJC, TSPAN4, PEX10, RNF220, CLCN2, RP13-608F4.5, BAP1, NUMA1, KMT2B, TPRN,
SIGMAR1, PLCB3, CACTIN, MYBBP1A, TAB1, THOP1, SLC29A2, RP11-22B23.1, DHX35, PAQR4, UNC93B1, FOSL1, RUSC1, RELT, MICALL1, DGAT1, RANGAP1, RNF123, SLC25A10, DAZAP1, CCHCR1, GRINA, MSTO1, RTEL1, INTS15

Transcription factor: ZNF212 (zinc finger protein 212)
